Human genital-associated circular DNA virus-1 replication-associated protein
Homo sapiens, Enrichr library Virus-Host PPI P-HIPSTer 2020

Set type: human proteins that interact, or are predicted to interact, with a virus or viral protein
Resource: http://phipster.org/

Genes (31):
RAD23B, YWHAH, UBC, YWHAE, VCAM1, SUMO2, UBD, AP2A1, GRB2, SFN, PFAS, STAT3, ARHGEF4, SRC, YWHAB, SQSTM1, ELAVL1, YWHAZ, MSN, CDK2, STAT1, SUMO1, TARS1, YWHAQ, EZR,
FN1, YWHAG, EGFR, CSNK2A1, BRCA1, APP
